# xanthine oxidase activity

Organism: Mus musculus
Source: Gene Ontology annotations
Aspect: molecular function
Evidence codes: IDA direct assay; IEA electronic annotation; IMP mutant phenotype; ISO sequence orthology; ISS sequence or structural similarity

Catalysis of the reaction: xanthine + H2O + O2 = urate + H2O2.

Genes annotated directly (1):
- Xdh (xanthine dehydrogenase): enables, IMP PMID:12502743; IMP (part of inosine catabolic process) PMID:12502743; IMP (part of deoxyinosine catabolic process) PMID:12502743; IDA PMID:1590774; 34 more

Identifier: GO:0004855
Parent terms: is a oxidoreductase activity, acting on CH or CH2 groups, oxygen as acceptor
